Curated Gene Ontology annotations of one organism
Evidence codes: EXP inferred from experiment; IDA direct assay; IPI physical interaction

3'-5' DNA helicase activity (molecular function, GO:0043138)
- P03070 (Large T antigen): enables, EXP PMID:2826443; enables, EXP PMID:9016557; enables, EXP PMID:2826446

double-stranded DNA binding (molecular function, GO:0003690)
- P03070: enables, IDA PMID:20108984

identical protein binding (molecular function, GO:0042802)
- P03070: enables, IPI with UniProtKB:P03070 PMID:17253903
- P03087 (Major capsid protein VP1): enables, IPI with UniProtKB:P03087 PMID:17981119; enables, IPI with UniProtKB:P03087 PMID:18353982; enables, IDA PMID:1659663

molecular adaptor activity (molecular function, GO:0060090)
- P03087: enables, IDA PMID:11462004

protein binding (molecular function, GO:0005515)
- P03093 (Minor capsid protein VP2): enables, IPI with UniProtKB:P03087 PMID:16478732; enables, IPI with UniProtKB:P03087 PMID:17189196; enables, IPI with UniProtKB:P03087 PMID:17267496
- P03081 (Small t antigen): enables, IPI with UniProtKB:P30153 PMID:17529992; enables, IPI with UniProtKB:P30153 PMID:17540176; enables, IPI with UniProtKB:P30153 PMID:9857076
- vp3 (Minor capsid protein): enables, IPI with UniProtKB:P03087 PMID:17189196; enables, IPI with UniProtKB:P03087 PMID:17267496
- P03070: enables, IPI with UniProtKB:Q96PZ2 PMID:23093934; enables, IPI with UniProtKB:P04637 PMID:10226625; enables, IPI with UniProtKB:P02340 PMID:10329544
- P03087: enables, IPI with UniProtKB:P03093 PMID:16478732; enables, IPI with UniProtKB:P11103 PMID:16979186; enables, IPI with UniProtKB:O92837 PMID:17189196

single-stranded DNA binding (molecular function, GO:0003697)
- P03070: enables, IDA PMID:20108984

capsomere (cellular component, GO:0046727)
- P03087: located in, IDA PMID:1659663; located in, IDA PMID:8805523

host cell endoplasmic reticulum (cellular component, GO:0044165)
- P03093: located in, EXP PMID:17189196

host cell endoplasmic reticulum membrane (cellular component, GO:0044167)
- P03093: located in, EXP PMID:17189196; located in, EXP PMID:25631089

host cell nucleus (cellular component, GO:0042025)
- P03093: located in, EXP PMID:1847270; located in, EXP PMID:17658947
- P03070: located in, EXP PMID:6096007
- P03087: located in, EXP PMID:11462004

bidirectional double-stranded viral DNA replication (biological process, GO:0039686)
- P03070: involved in, IDA PMID:2993858

symbiont-mediated perturbation of host cell endomembrane system (biological process, GO:0052025)
- P03087: involved in, EXP PMID:27006465

viral DNA genome replication (biological process, GO:0039693)
- P03070: involved in, IDA PMID:20108984

viral capsid assembly (biological process, GO:0019069)
- P03087: involved in, IDA PMID:1659663; involved in, IDA PMID:8805523

Organism: Betapolyomavirus macacae
